# abnormal rhombomere boundary morphology

Organism: Mus musculus
Source: Mouse Genome Informatics, Mammalian Phenotype annotations of single-gene genotypes

any structural anomaly of the anatomical surface separating the rhombomere segments

Genes whose perturbation gives this phenotype (2):
- Hoxa1 (homeobox A1): Hoxa1<tm1Ipc>/Hoxa1<tm1Ipc> PMID:8102800
- Hoxa2 (homeobox A2): Hoxa2<tm1Grid>/Hoxa2<tm1Grid> PMID:11578867; Hoxa2<tm1Grid>/Hoxa2<+> PMID:11578867

Identifier: MP:0012816
Parent terms: is a abnormal rhombomere morphology
